negative regulation of mitotic telomere tethering at nuclear periphery
Nakaseomyces glabratus CBS 138, Gene Ontology annotations

Any process that stops, prevents or reduces the frequency, rate or extent of mitotic telomere tethering at nuclear periphery.

Identifier: GO:1904537
Synonyms: down regulation of mitotic telomere tethering at nuclear periphery; down-regulation of mitotic telomere tethering at nuclear periphery; downregulation of mitotic telomere tethering at nuclear periphery
Parent terms: is a negative regulation of biological process; is a regulation of mitotic telomere tethering at nuclear periphery
Regulates: negatively regulates mitotic telomere tethering at nuclear periphery
Aspect: biological process
Evidence codes: IEA electronic annotation

Genes annotated directly (1):
- CAGL0H07535g: acts upstream of or within, IEA
